MAGI2-AS3
Homo sapiens, miEAA, NPInter precursor

microRNAs (3):
hsa-mir-196a-2, hsa-mir-107, hsa-mir-6766
